# structural constituent of cytoskeleton

Organism: Sus scrofa
Source: Gene Ontology annotations
Aspect: molecular function
Evidence codes: IBA biological aspect of ancestor; IEA electronic annotation; ISS sequence or structural similarity

The action of a molecule that contributes to the structural integrity of a cytoskeletal structure.

Genes annotated directly (3):
- GFAP (glial fibrillary acidic protein): enables, IBA; IEA
- NEFL (neurofilament light chain): enables, IEA; ISS
- TUBA1B (tubulin alpha 1b): enables, IEA; ISS; IBA

Genes annotated directly: enables, IEA (19):
- A0A8W4FGV4
- ACTG1 (actin gamma 1)
- ANK3 (ankyrin 3)
- ARPC1B (actin related protein 2/3 complex subunit 1B)
- ARPC2 (actin related protein 2/3 complex subunit 2)
- ARPC5 (actin related protein 2/3 complex subunit 5)
- CROCC (ciliary rootlet coiled-coil, rootletin)
- CYLC1 (cylicin 1)
- CYLC2 (cylicin 2)
- NEFH (neurofilament heavy chain)
- SPTB (spectrin beta, erythrocytic)
- SPTBN1 (spectrin beta, non-erythrocytic 1)
- SPTBN2 (spectrin beta, non-erythrocytic 2)
- SPTBN4 (spectrin beta, non-erythrocytic 4)
- TLN1 (talin 1)
- TLN2 (talin 2)
- TUBB2B (tubulin, beta 2B class IIb)
- TUBB4A (tubulin beta 4A class IVa)
- TUBB4B (tubulin beta 4B class IVb)

Genes annotated directly: enables, IEA; IBA (14):
- LOC100510930 (tubulin alpha-3 chain)
- TUBA4A (tubulin alpha 4a)
- TUBA1A (tubulin alpha 1a)
- TUBB6 (tubulin beta 6 class V)
- TUBA8 (tubulin alpha 8)
- TUBD1 (tubulin delta 1)
- TUBAL3 (tubulin alpha like 3)
- TUBB (tubulin beta class I)
- TUBB1 (tubulin beta 1 class VI)
- LOC100158003 (tubulin alpha-1D chain)
- LOC100127131 (tubulin alpha-1C chain)
- LOC100155138 (tubulin alpha-3 chain)
- TUBB3 (tubulin beta 3 class III)
- P02554

Genes annotated directly: enables, IBA (14):
ACTRT3, A0A8W4FCC3, LMNA, VIM, LOC100154405, DES, ACTL9, ACTRT2, LMNB1, PRPH, TUBE1, ACTL10, ACTR10, NEFM

Further genes annotated to more specific terms (5):
ACTB ACTBL2 ACTE1 ACTL8 INA

Identifier: GO:0005200
Parent terms: is a structural molecule activity
Child terms with annotated genes: structural constituent of postsynaptic actin cytoskeleton (4); structural constituent of postsynaptic intermediate filament cytoskeleton (3)
